# Charcot-Marie-Tooth disease type 2R

Organism: Rattus norvegicus
Source: Rat Genome Database disease ontology annotations
Evidence codes: ISO sequence orthology

A Charcot-Marie-Tooth disease type 2 that has material basis in homozygous or compound heterozygous mutation in the TRIM2 gene on chromosome 4q.

Genes annotated directly (1):
- Trim2 (tripartite motif-containing 2): ISO from OMIM; ISO from ClinVar PMID:16199547

Identifier: DOID:0110161
Synonyms: CHARCOT-MARIE-TOOTH DISEASE, AXONAL, AUTOSOMAL RECESSIVE, TYPE 2R; Charcot-Marie-Tooth disease, axonal, type 2R; CHARCOT-MARIE-TOOTH NEUROPATHY, AXONAL, TYPE 2R; Charcot-Marie-Tooth neuropathy, type 2R; CMT2R
Parent terms: is a Charcot-Marie-Tooth disease type 2; is a autosomal recessive disease
